Organism: Mus musculus
Source: Gene Ontology annotations
Aspect: molecular function
Further genes annotated only to more specific terms: 1663
Evidence codes: IBA biological aspect of ancestor; IDA direct assay; IEA electronic annotation; ISO sequence orthology; ISS sequence or structural similarity

Genes annotated directly (10):
- Aplf (aprataxin and PNKP like factor): enables, ISS; IEA; ISO
- Blvra (biliverdin reductase A): enables, IEA; ISO PMID:12079357
- Chd1l (chromodomain helicase DNA binding protein 1-like): enables, ISS; IBA; IEA; ISO
- Chfr (checkpoint with forkhead and ring finger domains): enables, ISS; IEA; ISO
- H1f4 (H1.4 linker histone, cluster member): enables, ISO; IEA
- Impdh2 (inosine monophosphate dehydrogenase 2): enables, ISS; IEA; ISO
- Orc4 (origin recognition complex, subunit 4): enables, IEA; ISO
- P2rx1 (purinergic receptor P2X, ligand-gated ion channel, 1): enables, ISO; IEA
- Pola1 (polymerase (DNA directed), alpha 1): enables, IEA; ISS; ISO
- Sult1a1 (sulfotransferase family 1A, phenol-preferring, member 1): enables, IDA PMID:12390022

Genes annotated directly: enables, IEA (125):
Adss2 Sars1 Polr2d Atp2b3 Pole Atp2c1 Yars1 Atp8a1 Atp1a1 Dars2 Rars1 Nars2 Gm5890 Aars1 Abca16 Aars2 Ddx60 Ears2 Ddx19b Dmc1 Kif19b Atp13a4 Chd3 Atp11c Atp8b4
Farsa Atp10a Atp2a3 Atp7a Mrpl39 Exosc10 Nt5c1a Srcap Abcc8 Gm7356 Nt5e Atp2b2 Atp2a2 Sars2 Wars2 Gm5157 Nt5c1b Atp9a Atp7b Ddx23 Wrn Tars1 Atp2a1 Tars3 Lars1
Vars1 Rad51 Wars1 Dhx35 Btaf1 Acvr1c Cars1 Iars1 Itk Atp9b Nlrp2 Dars1 Atp13a3 Impdh1 Gm6882 Crcp Rmi1 Rars2 Mars1 Atp10b Atp2c2 Atp13a2 Cars2 Dhx16 Farsb
Eif4a3l2 Aarsd1 Atp11a Gars1 Vars2 Atp8b2 Atp4a Gm7358 Nars1 Atp1a3 Fars2 Dhx37 Yars2 Dalrd3 Atp8a2 Atp8b5 Atp2b1 Kif6 Atp2b4 Dhx38 Kif13b Abca14 Mars2 Kifc5b Atp1a4
Gfod2 Gm6176 Atp12a Qars1 Rev3l Pars2 Eif4a3l1 Atp1a2 Adss1 Blm Dhdh Abca15 Gfod1 Kars1 Lars2 Atp13a5 Ddx43 Tars2 Eprs1 Atp11b Atp13a1 Atp8b3 Iars2 Atp8b1 Pold1

Genes annotated directly: enables, ISO (4):
- Abo (ABO, alpha 1-3-N-acetylgalactosaminyltransferase and alpha 1-3-galactosyltransferase)
- Nampt (nicotinamide phosphoribosyltransferase)
- Tap1 (transporter 1, ATP-binding cassette, sub-family B (MDR/TAP))
- Tap2 (transporter 2, ATP-binding cassette, sub-family B (MDR/TAP))

Shown not to apply (1):
- Trib2 (tribbles pseudokinase 2): enables, ISS

GO term: nucleotide binding
Binding to a nucleotide, any compound consisting of a nucleoside that is esterified with (ortho)phosphate or an oligophosphate at any hydroxyl group on the ribose or deoxyribose.
Identifier: GO:0000166
Parent terms: is a nucleoside phosphate binding; is a heterocyclic compound binding
Child terms with annotated genes: methyl-CpG binding (24); methyl-CpNpG binding (1); purine nucleotide binding (1673); pyrimidine nucleotide binding (11); cyclic nucleotide binding (35); ribonucleotide binding (1568); flavin adenine dinucleotide binding (95)
